# guanyl nucleotide binding

Organism: Candida dubliniensis CD36
Source: Gene Ontology annotations
Aspect: molecular function
Evidence codes: IEA electronic annotation

Binding to a guanyl nucleotide, consisting of guanosine esterified with (ortho)phosphate.

Genes annotated directly (2):
- CAG1 (guanine nucleotide-binding protein subunit alpha): enables, IEA
- GPA2 (guanine nucleotide-binding protein subunit alpha): enables, IEA

Further genes annotated to more specific terms (66):
TUB2, CD36_00840, CD36_62410, TUB4, RIA1, YPT52, RSR1, YPT53, SAR1, CD36_28600, MTG2, SUP35, TEM1, SPR28, TUF1, CD36_09240, YPT72, CD36_45730, MTG1, ARL3, IFM1, ARF1, CD36_10850, EFT2, CD36_06370,
CD36_54500, RHO2, GSP1, MEF2, CDC42, VPS21, RHB1, YPT31, RAS2, CD36_28780, SNU114, TUB1, RAS1, SRB1, SRP54, CD36_65180, RHO1, YPT1, CD36_15760, CD36_32020, CRL1, YBN5, CD36_12130, ARF3, VPS1,
RAC1, NOG2, CD36_73920, CDC10, SPR3, ADE12, DNM1, YPT7, SRP101, CD36_20590, NOG1, CD36_42880, CD36_02220, ARF2, ARL1, GTR1

Identifier: GO:0019001
Parent terms: is a purine nucleotide binding
Child terms with annotated genes: guanyl ribonucleotide binding (68)
